Structure: ABarpaaaa
Species: Caenorhabditis elegans
Database: WormBase anatomy annotations
Description: embryonic cell
Identifier: WBbt:0006640
Parent terms: is a embryonic cell

Genes expressed here (5):
- nhr-2 (Nuclear hormone receptor family member nhr-2): uncertain, WBPaper00002779
- elt-6 (Transcription factor elt-6): WBPaper00040986; WBPaper00004833
- egl-18 (Putative transcription factor egl-18): WBPaper00004833
- hcp-3 (Histone H3-like centromeric protein hcp-3): uncertain, WBPaper00005281
- hlh-2 (Helix-loop-helix protein hlh-2): WBPaper00002826

Genes expressed here: WBPaper00040986 (18):
- nhr-23 (Nuclear hormone receptor family member nhr-23)
- die-1 (C2H2-type domain-containing protein)
- ceh-41 (Homeobox domain-containing protein)
- lin-26 (Transcription factor lin-26)
- C25D7.10 (TPT domain-containing protein)
- nhr-68 (NR LBD domain-containing protein;Nuclear hormone receptor family member nhr-68)
- sup-37 (C2H2-type domain-containing protein)
- pbrm-1 (Bromo domain-containing protein;HMG box domain-containing protein)
- rbm-26 (C3H1-type domain-containing protein;RRM domain-containing protein)
- ref-2 (Zinc finger transcription factor ref-2)
- ceh-21 (Homeobox protein ceh-21)
- nhr-171 (Nuclear receptor domain-containing protein)
- myrf-2 (Myelin regulatory factor homolog 2, N-terminal)
- saeg-2 (Suppressor of activated egl-4 protein 2)
- R144.3 (C2H2-type domain-containing protein)
- tbx-8 (T-box transcription factor tbx-8)
- nhr-49 (NR LBD domain-containing protein;Nuclear hormone receptor family member nhr-49)
- egl-27 (Egg-laying defective protein 27;GATA-type domain-containing protein)
